mmu-miR-6412
Mus musculus, DIANA-TarBase v9

Targets supported by HITS-CLIP (2):
- Stk4 (serine/threonine kinase 4)
- Ube2d3 (ubiquitin-conjugating enzyme E2D 3)
